Ddx11
Mus musculus, miEAA, miRTarBase mature

microRNAs (14):
- mmu-miR-5101
- mmu-miR-684
- mmu-miR-1896
- mmu-miR-412-3p
- mmu-miR-291a-3p
- mmu-miR-302b-3p
- mmu-miR-302a-3p
- mmu-miR-212-5p
- mmu-miR-1983
- mmu-miR-105
- mmu-miR-295-3p
- mmu-miR-294-3p
- mmu-miR-302d-3p
- mmu-miR-3105-3p
